Set: UTSCC67
Species: Homo sapiens
Database: Enrichr library Tissue Protein Expression from ProteomicsDB
Set type: proteins with high abundance in a cell line or tissue by mass spectrometry
Resource: https://www.proteomicsdb.org/

Genes (301):
PAQR7, KCNN4, PRKD2, ZBTB41, MTO1, ADCK5, NCAPG2, OAS2, MARK3, ACVR1B, MAP3K4, LPCAT1, DPY19L1, ALG1, PIP5K1B, OR4K13, MRPL27, DDX60, APOBEC3C, MYBBP1A, MMP28, TMEM229B, PCSK4, CREB3, WEE1,
TRIM31, ABCD1, MTPAP, ABL2, LSS, CKAP2, SRRM3, KIDINS220, SLC35C1, ABHD12, HACD2, SMOX, BMPR2, TIMM23B, SLC61A1, MEI4, SLC44A3, BTC, UTP20, BATF2, SLC17A9, YY2, GHITM, DYTN, DCAF4,
CDKN3, SIK3, BLMH, KRT4, PKP2, CASTOR3P, RCE1, MNAT1, ARL4D, SERPINB5, SLC22A14, SGSM1, RGPD8, KAZN, SLC25A22, RPL19, EPHA1, KCNAB3, LSM14A, CPA3, GRM8, ACVR1, TRIM29, TGFBR2, ZEB1,
FIRRM, DUS4L, SLC25A16, PIP5KL1, TMEM218, STK16, ZNF839, DCD, SLC25A17, CSTL1, KRT15, TMEM147, GJD2, MYO1H, WFS1, MIDN, MAP1A, TUBA4B, MARK1, RPL13A, PLPP6, IFFO1, MAPKAP1, IRX3, FAR1,
THADA, OR5D14, SNCB, UBR1, TSGA13, DNAAF5, FAM194C, LINC00310, NPY5R, SACK1D, GDF15, LPGAT1, FGF21, PP2D1, P3H4, LCLAT1, ACVR2A, GCNT2, C1QL1, RANBP6, SCAP, DNAJC18, EPHA7, SHPRH, OR52A5,
TMEM18, TTLL1, PRKCQ, SUN2, NBEAL2, DYM, MYNN, STAG1, GPR137B, MDS2, FOXQ1, PCDH20, EXOC3, ZXDC, CLK2, KL, EVI2A, TOR4A, ARHGEF16, PRSS53, NECAB3, TANK, IGFBP3, TXNDC2, AGPAT5,
PNPLA3, FLG2, TSPAN10, CDR2, OR52E4, OR2AT4, ZNF469, INCENP, TMEM97, KRT77, SERPINA10, BIK, KRT13, IGF1R, DHRS12, COQ6, RPL17, GBA1, GRK1, RNF133, ADGRG1, C1orf220, ZNRF4, LIMK2, JDP2,
ALG12, BMP7, ERMP1, PKMYT1, EPHA4, DMD, DOLK, NEFM, ARHGEF38, CDCA8, PRLH, UCP3, PLSCR2, RIN1, YRDC, TMEM164, SLK, EPG5, KLHL20, FYN, HAS1, FANCI, KDELR3, ZSCAN4, EIF2AK1,
PNPLA6, C1orf216, MZT2A, FAM27D1, ETV5, EID1, HPGD, LINC00301, FGFR2, ZNF285, MMP14, SLC35A2, RRP12, ZNF71, WFIKKN2, ZNF780A, OR5AC1, HEY1, DOP1B, VGLL3, TMBIM6, MST1R, CTC1, SERPINA12, ADGB,
COG2, RETSAT, OR14J1, ELL2, PCDHB13, ZNF404, TESK1, CERS3, POU3F2, ZNF805, DTX4, GUSBP1, SLC1A3, PYCR3, SS18L2, ITGA10, IKZF5, LINC00472, MAGT1, PRKAB2, SPTLC1, AURKB, IFIT1, CNTNAP3, C6orf89,
STAT2, NLGN2, MCM9, RASGEF1C, MELK, GRK3, ACTR5, SLC35B1, RNF213, KCTD19, ITGB3BP, ALG8, KRT78, UBE3B, SPSB4, CHRNB4, FAU, OR13C8, SUGP2, TM4SF20, SYVN1, CLRN2, ZNF597, DCLRE1B, INTS7,
ZNF107, CD1D, MEIS3P2, SYCP1, FAM182A, FASTKD5, DOCK11, CRLF2, PCDHGA2, ADAR, PPP1R9A, PRCC, FASTK, DGCR6L, PFAS, XPA, RXRG, EFNA4, TTC27, SLC38A5, ATR, FOXRED1, BMP2K, SLC6A17, WDR53,
IER2
